Organism: Candida albicans SC5314
Source: Gene Ontology annotations
Aspect: cellular component
Evidence codes: IBA biological aspect of ancestor

Genes annotated directly (2):
- CAALFM_C101820CA (TFIIH complex kinase subunit): part of, IBA
- KIN28: part of, IBA

GO term: transcription factor TFIIK complex
A transcription factor complex that forms part of the holo TFIIH complex. In Saccharomyces/human, TFIIK contains Ccl1p/Cyclin H, Tfb3p/MAT1 and Kin28p/CDK7.
Identifier: GO:0070985
Synonyms: TFIIK complex
Parent terms: is a RNA polymerase II transcription regulator complex; part of transcription factor TFIIH holo complex
